hereditary sensory and autonomic neuropathy type 9
Xenopus tropicalis, Alliance of Genome Resources disease annotations

A hereditary sensory and autonomic neuropathy characterized by global developmental delay, intellectual disability, hypotonia, dysarthria, abnormal gait, hyporeflexia, and central hypoventilation or apnea that has material basis in homozygous or compound heterozygous mutation in the TECPR2 gene on chromosome 14q32. Additional symptoms due to peripheral neuropathy or autonomic dysfunction are more variable.

Identifier: DOID:0110801
Synonyms: autosomal recessive spastic paraplegia 49; autosomal recessive spastic paraplegia type 49; hereditary sensory and autonomic neuropathy type IX; hereditary sensory and autonomic neuropathy type IX, with developmental delay; hereditary spastic paraplegia 49; HSAN9
Parent terms: is a hereditary sensory and autonomic neuropathy; is a autosomal recessive disease; is a hereditary spastic paraplegia
Evidence codes: IEA electronic annotation

Associated genes (1):
- tecpr2 (tectonin beta-propeller repeat containing 2): implicated via orthology, IEA based on TECPR2 (Hsa)
